Organism: Homo sapiens
Source: Enrichr library Virus-Host PPI P-HIPSTer 2020
Set type: human proteins that interact, or are predicted to interact, with a virus or viral protein
Resource: http://phipster.org/

Genes (73):
ZBTB22, SLX4, KLHL22, ZBTB33, ZBTB24, ZBTB7A, ZBTB34, NPM1, STAT3, CTNNB1, HSPA5, KLHL23, ZBTB25, MYNN, KBTBD12, HSPA4, MSN, YWHAZ, ZBTB39, KLHL6, KLHL30, BTBD18, ZBTB26, VARS1, PXN,
ZBTB11, YWHAE, BTBD8, KBTBD3, KLHL32, APP, CDK2, PSMD1, BTBD17, LGALS3BP, ZBTB16, ZBTB37, UBD, ZBTB41, RCBTB1, STAT1, BAG3, HSPA8, ZBTB3, IBTK, BCL6, ZBTB9, GRB2, BACH1, HIC2,
ZBTB46, EP300, UBC, KLHL11, GAN, ZBTB20, CALM1, KLHL31, KCTD16, RAD23B, CUL1, ESR1, BTBD1, KLHL8, BTBD3, SRC, KLHL21, KBTBD6, BTBD19, ZBTB49, ZBTB43, BTBD6, EZR

Gene list: Vaccinia virus hypothetical protein (gene: C5L)
